Human rhinovirus A28 2C (P2-C)
Homo sapiens, Enrichr library Virus-Host PPI P-HIPSTer 2020

Set type: human proteins that interact, or are predicted to interact, with a virus or viral protein
Resource: http://phipster.org/

Genes (38):
AFG2B, ATM, BCS1L, BRCA1, CSNK2A1, FIGNL1, FN1, GRB2, MCM7, MSN, PAICS, PKM, PSMC1, PSMC4, PSMC6, PSMD4, RAD23B, SFN, SPG7, SQSTM1, SRC, STAT1, STAT3, SUMO1, SUMO2,
TAP2, TERF1, TERF2, TK1, UBC, UBD, VCP, YWHAB, YWHAE, YWHAG, YWHAH, YWHAQ, YWHAZ
